# decreased susceptibility to chemically induced skin inflammation

Organism: Mus musculus
Source: Mouse Genome Informatics, Mammalian Phenotype annotations of single-gene genotypes

increased dosage threshold, or reduced or no inflammation of the skin after topical application of chemical irritants

Genes whose perturbation gives this phenotype (6):
- Card14 (caspase recruitment domain family, member 14): Card14<tm1Lex>/Card14<tm1Lex> PMID:29150564; Card14<em1Tshu>/Card14<em1Tshu> PMID:29980436
- Cmtm4 (CKLF-like MARVEL transmembrane domain containing 4): Cmtm4<tm1d(EUCOMM)Wtsi>/Cmtm4<tm1d(EUCOMM)Wtsi> PMID:36271145
- Ifnk (interferon kappa): Ifnk<tm1.1(KOMP)Vlcg>/Ifnk<tm1.1(KOMP)Vlcg> PMID:34364883
- Klk6 (kallikrein related-peptidase 6): Klk6<tm1Gsot>/Klk6<tm1Gsot> PMID:30137206; Klk6<tm1Gsot>/Klk6<+> PMID:30137206
- Pla1a (phospholipase A1 member A): Pla1a<em1Appsc>/Pla1a<em1Appsc> PMID:35955693
- Zdhhc2 (zinc finger, DHHC domain containing 2): Zdhhc2<em1Eko>/Zdhhc2<em1Eko> PMID:33488612

Identifier: MP:0012573
Synonyms: reduced susceptility to chemically induced skin inflammation; resistance to chemically induced skin inflammation
Parent terms: is a skin inflammation
